GO term: post-Golgi vesicle-mediated transport
Species: Aspergillus nidulans FGSC A4
Database: Gene Ontology annotations
Description: The directed movement of substances from the Golgi to other parts of the cell, including organelles and the plasma membrane, mediated by small transport vesicles.
Identifier: GO:0006892
Synonyms: post-Golgi transport
Parent terms: is a Golgi vesicle transport
Child terms with annotated genes: Golgi to plasma membrane transport (14); Golgi to endosome transport (8); Golgi to vacuole transport (13)
Aspect: biological process
Evidence codes: IBA biological aspect of ancestor

Genes annotated directly: involved in, IBA (5):
ANIA_00243, ANIA_02011, ANIA_04997, ANIA_06112, ANIA_06809

Further genes annotated to more specific terms (31):
- ANIA_05710 (VHS domain protein)
- ANIA_03122 (ChAPs family protein)
- ANIA_10404 (UPF0183 domain protein)
- ANIA_06531 (protein vps45)
- ANIA_05912 (Arf family GTPase ARL1)
- ANIA_04207 (AP-1 complex subunit gamma)
- ANIA_07741 (AP-2 complex subunit mu)
- ANIA_08795 (AP-1 complex subunit mu)
- sfh5 (protein sfh5)
- ANIA_05641 (putative AP-3 adaptor complex subunit mu)
- ANIA_08291 (putative AP-3 complex subunit delta)
- ANIA_07682 (AP-1 complex subunit sigma)
- ANIA_02169 (syntaxin family protein)
- vps10
- ANIA_00165 (AP-3 complex subunit beta)
- ANIA_04463 (clathrin heavy chain)
- ANIA_03821 (uncharacterized protein)
- ANIA_11007 (exocyst subunit SEC8)
- ANIA_08710 (putative chitin biosynthesis protein (Chs5))
- ANIA_03098 (AAA family ATPase SEC18)
- ANIA_04416 (SNAP receptor PEP12)
- ANIA_01973 (v-SNARE protein VTI1)
- ANIA_02222 (GTPase-activating protein GCS1)
- ANIA_05705 (GOLPH3/VPS74 family protein)
- ANIA_05519 (putative AP-3 adaptor complex subunit sigma)
- dop1
- ANIA_06493 (Rab GTPase-binding exocyst subunit SEC15)
- ANIA_00634 (ADP-ribosylation factor family protein)
- ANIA_04890 (putative SNARE-dependent exocytosis protein (Sro7))
- ANIA_00462 (GTP-Rho binding exocyst subunit SEC3)
- exo84
